GO term: regulation of glucosinolate biosynthetic process
Species: Arabidopsis thaliana
Database: Gene Ontology annotations
Description: Any process that modulates the frequency, rate or extent of the chemical reactions and pathways resulting in the formation of glucosinolates, substituted thioglucosides found in rapeseed products and related cruciferae.
Identifier: GO:0010439
Parent terms: is a regulation of sulfur metabolic process; is a regulation of carbohydrate biosynthetic process; is a regulation of small molecule metabolic process
Regulates: regulates glucosinolate biosynthetic process
Aspect: biological process
Evidence codes: IBA biological aspect of ancestor; IEP expression pattern; IGI genetic interaction; IMP mutant phenotype

Genes annotated directly (11):
- AT1G04770 (Tetratricopeptide repeat (TPR)-like superfamily protein): acts upstream of or within, IGI with ATSDI1 PMID:27730214 | involved in, IBA
- AT2G25450 (2-oxoglutarate (2OG) and Fe(II)-dependent oxygenase superfamily protein): acts upstream of or within, IMP PMID:18945935
- AT5G22794 (uncharacterized protein): involved in, IBA
- ATSDI1 (Tetratricopeptide repeat (TPR)-like superfamily protein): acts upstream of or within, IGI with AT1G04770 PMID:27730214 | involved in, IBA
- LIF2 (RNA-binding (RRM/RBD/RNP motifs) family protein): involved in, IMP PMID:24914891
- MYB115 (myb domain protein 115): acts upstream of or within, IGI with MYB118 PMID:26029237
- MYB118 (myb domain protein 118): acts upstream of or within, IGI with MYB115 PMID:26029237
- MYB28 (myb domain protein 28): acts upstream of or within, IMP PMID:17420480; IMP PMID:17521412; IMP PMID:21418358
- MYB29 (myb domain protein 29): acts upstream of or within, IMP PMID:17420480; IMP PMID:21418358
- MYB76 (myb domain protein 76): acts upstream of or within, IMP PMID:21418358
- OBP2 (Dof-type zinc finger DNA-binding family protein): acts upstream of or within, IEP PMID:16740150 | involved in, IMP PMID:16740150
